Relations of Homo sapiens PPP1R14C in MSigDB transcription factor motif sets, through Pathway Commons

PPP1R14C has its expression controlled by CBFA2T2; CBFA2T3; CEBPA; ETS1; GABPA; GABPB2; MYOD1; PAX4; POU1F1; RUNX1; RUNX2; SPI1; TCF3; VSX1; ZEB1.